microRNA set: lipoteichoic acid binding (GO:0070891)
Species: Homo sapiens
Database: miEAA, GO Annotations indirect mature

microRNAs (23):
hsa-miR-6880-5p, hsa-miR-4483, hsa-miR-22-3p, hsa-miR-3916, hsa-miR-4518, hsa-miR-363-5p, hsa-miR-6876-5p, hsa-miR-6748-5p, hsa-miR-6769b-5p, hsa-miR-4768-3p, hsa-miR-4433a-3p, hsa-miR-3125, hsa-miR-6766-5p, hsa-miR-186-5p, hsa-miR-6769a-5p, hsa-miR-4476, hsa-miR-3664-3p, hsa-miR-6745, hsa-miR-335-5p, hsa-miR-6756-5p, hsa-miR-1266-5p, hsa-miR-6859-5p, hsa-miR-1293
